Organism: Mus musculus
Source: Gene Ontology annotations
Aspect: biological process
Evidence codes: IDA direct assay; IEA electronic annotation; IGI genetic interaction; IMP mutant phenotype; ISO sequence orthology

Genes annotated directly (9):
- Bdnf (brain derived neurotrophic factor): acts upstream of or within, IDA PMID:12798291
- Trp53 (transformation related protein 53): acts upstream of or within, IGI with Nf1 (negatively regulates neuroblast proliferation) PMID:9608530
- Ptn (pleiotrophin): involved in, IMP PMID:15121180
- Nf1 (neurofibromin 1): acts upstream of or within, IMP (negatively regulates neuroblast proliferation) PMID:7926784
- Ctnna1 (catenin alpha 1): acts upstream of or within, IGI with Smo (negatively regulates neuroblast proliferation) PMID:16543460; IMP (negatively regulates neuroblast proliferation) PMID:16543460
- Cd24a (CD24a antigen): acts upstream of or within, IMP (negatively regulates neuroblast proliferation) PMID:11978835
- Kctd11 (potassium channel tetramerisation domain containing 11): acts upstream of or within, IDA (negatively regulates neuroblast proliferation) PMID:16148242
- Vax1 (ventral anterior homeobox 1): acts upstream of or within, IMP (negatively regulates neuroblast proliferation) PMID:15590934
- Tgfb1 (transforming growth factor, beta 1): involved in, ISO; IEA

GO term: negative regulation of neuroblast proliferation
Any process that stops, prevents, or reduces the frequency, rate or extent of the proliferation of neuroblasts.
Identifier: GO:0007406
Synonyms: down regulation of neuroblast proliferation; down-regulation of neuroblast proliferation; downregulation of neuroblast proliferation; suppression of neuroblast proliferation
Parent terms: is a negative regulation of neurogenesis; is a regulation of neuroblast proliferation; is a negative regulation of neural precursor cell proliferation
Regulates: negatively regulates neuroblast proliferation
